# ventilatory

Organism: Homo sapiens
Source: Harmonizome dataset GeneRIF Biological Term Annotations
Set type: biological term
Association: gene-biological term associations from literature-supported statements describing functions of genes
Measurement: association by literature curation

Genes (12):
ACE, ACTN3, APOE, FOS, HCRTR1, HLA-DQB1, IL1B, IL32, LEP, P2RY1, PDGFRB, PHOX2B
